Gene set: sodium ion transport (GO:0006814)
Species: Danio rerio
Database: FishEnrichr library GO Biological Process GeneRIF Predicted zscore
Set type: genes predicted for the term from their co-expression with genes already linked to it

Genes (53):
macf1a nppa mlc1 popdc1 robo2 hspb11 myo18aa gja1b foxo4 s1pr1 snap25a hspb7 gas6 dio1 ndrg4 ccdc136b rbp4 clstn1 vdac2 fxyd3 zbtb4 nppb igfbp2a elovl2 tnnt2a
ppp2r3a hsd17b4 dmxl2 fabp7a mustn1b cntn1b ldb3a angptl3 tpm4a gpx4a shbg pgk1 kif1b gapdh sptan1 clcn2b rnf207b uqcrb msrb3 cdkn1d s100b actn2b chd5 il6st f10
slc1a2b ahr2 slco1d1
